# RNA accumulation: decreased

Organism: Candida albicans SC5314
Source: Candida Genome Database phenotype annotations

Abundance of a specified RNA or class of RNAs.

Genes whose perturbation gives this phenotype (37):
- RTS1 (protein phosphatase 2A regulatory subunit): null, homozygous diploid, classical genetics PMID:31185286
- CAP1 (DNA-binding transcription factor): null, homozygous diploid, classical genetics PMID:41606468; null, homozygous diploid, classical genetics, amphotericin B (AMB), acetic acid (AA) and hydrogen peroxide, glutathione reductase, catalyzes the reduction of glutathione disulfide to provide glutathione PMID:23517286
- ARV1 (sterol homeostasis protein): null, homozygous diploid, classical genetics PMID:40801327; null, heterozygous diploid, classical genetics PMID:40801327
- DAL81 (Dal81p): null, homozygous diploid, classical genetics, in response to alkalinization induction PMID:40846842
- HAP5 (Hap5p): null, homozygous diploid, classical genetics PMID:21592964
- FMP28: null, homozygous diploid, classical genetics PMID:40586563
- AEP3: null, homozygous diploid, classical genetics PMID:39073444
- PPR7: null, homozygous diploid, classical genetics, mutant accumulates an unspliced precursor form PMID:39073444
- SAP2 (Sap2p): overexpression, homozygous diploid, classical genetics PMID:39727206
- RHR2 (glycerol-1-phosphatase): null, homozygous diploid, classical genetics PMID:23572557
- GEI1: null, homozygous diploid, classical genetics PMID:42557784
- DCR1 (ribonuclease III): reduction of function, homozygous diploid, classical genetics PMID:38625945
- SKO1 (Sko1p): null, homozygous diploid, classical genetics, in response to application of extracellular vesicles PMID:41516377
- CHT3 (Cht3p): null, homozygous diploid, classical genetics PMID:40980016
- WOR1 (transcription factor WOR1): null, homozygous diploid, classical genetics PMID:21498642; null, homozygous diploid, classical genetics, decreased biofilm mass PMID:21498642
- NRI1: null, homozygous diploid, classical genetics PMID:41910180
- DEF1 (Def1p): null, homozygous diploid, classical genetics, under Fg-urine simulated urinary tract conditions PMID:42475584; null, homozygous diploid, classical genetics PMID:21512583
- PFK1 (6-phosphofructokinase subunit alpha): null, homozygous diploid, classical genetics PMID:41649875
- TEC1 (transcription factor TEC1): null, homozygous diploid, classical genetics, mouse cecum, expression of ECE1 20-fold lower than in wild-type cells PMID:20435697
- SEF1 (Sef1p): null, homozygous diploid, classical genetics PMID:40543588
- EFG1 (KilA-N domain-containing central transcriptional regulator EFG1): null, homozygous diploid, classical genetics, DEF1/EED1 promoter contains several E box motifs that resemble binding sites of Efg1 PMID:21512583; null, homozygous diploid, classical genetics PMID:22037180
- CLB4 (B-type cyclin): null, homozygous diploid, classical genetics PMID:19458191
- GCN5 (histone acetyltransferase): reduction of function, homozygous diploid, classical genetics, under induction of filamentation PMID:40795216; null, homozygous diploid, classical genetics, under induction of filamentation PMID:40795216
- SLA1 (cytoskeletal protein-binding protein): null, homozygous diploid, classical genetics PMID:39464835
- PPH21 (phosphoprotein phosphatase 2A catalytic subunit): null, homozygous diploid, classical genetics, after rapamycin treatment PMID:40885126
- STP2 (Stp2p): null, homozygous diploid, classical genetics, in response to alkalinization induction PMID:40846842
- CDC55 (protein phosphatase 2A regulatory subunit): null, homozygous diploid, classical genetics PMID:31185286
- TAC1 (Tac1p): null, homozygous diploid, classical genetics, fails to upregulate CDR1 and CDR2 in response to fluphenazine PMID:37502396
- SMI1 (Smi1p): null, homozygous diploid, classical genetics, transcript abundance of GSC1/FKS1 was decreased by nearly 50% in the smi1/smi1 mutant biofilm PMID:21666076
- MCM1 (transcription factor): null, homozygous diploid, classical genetics PMID:38921373
- SDD3: null, homozygous diploid, classical genetics PMID:39688394
- FKH2 (forkhead family transcription factor): null, homozygous diploid, classical genetics PMID:38921373
- UME6 (Zn(II)2Cys6 transcription factor UME6): null, homozygous diploid, classical genetics PMID:42187793
- SFL1 (Sfl1p): reduction of function, homozygous diploid, classical genetics PMID:41504448
- SFU1 (Sfu1p): null, homozygous diploid, classical genetics PMID:41878260
- ZNC1 (Znc1p): null, homozygous diploid, classical genetics, mutant shows reduced induction of RTA3 by farnesol and 1-dodecanol PMID:30104273
- HAP2 (Hap2p): null, homozygous diploid, classical genetics PMID:21592964
